Organism: Homo sapiens
Source: ChEA3 tissue library, colon
Content: genes co-expressed with the factor in samples of this tissue

Co-expressed genes (300):
RP3-449O17.1 POLR1HASP ZNF785 FER1L5 TPTEP1 ZNF875 HERC2P4 ACYP2 ALG14 SLC47A1 LINC00680 ZNF250 AC093642.5 RP11-252A24.2 ZNF19 SETMAR PKD2L2 RP11-504P24.3 ZNF605 SCN1A CCDC200 RHEX RP1-274L7.4 ZNF154 TSGA13
ATP6V0D2 GANC HINFP RP11-454P7.3 ZNF383 CCDC180 SYT16 CHST12 LASP1NB ZNF396 FRRS1L TTC6 BX004987.1 ZNF791 ZNF736 CYP17A1 DUSP19 METTL21EP ZNF891 HYKK INPP5B TMEM191C AC005154.7 ZNF573 RRN3P3
BMS1P1 RP11-52B19.10 RP11-586D19.1 ARL17B SLC25A45 WHAMMP3 TMC3 RGS9 ALG11 SMIM8 CYB5R4 PPP2R2B RP11-15B24.5 CC2D2B SLC71A3P FBXO24 SERTAD4BP SLC27A5 AC002429.5 CARD14 AAMDC CTD-2311M21.2 C2orf92 ZNF595 ZNF566
HEATR4 ZNF585A AK9 SLC44A3-AS1 DNM1P51 DTWD1 INSL6 BCORP1 TMEM231 RPL23AP87 ERICH6 ZNF790 ZNF813 RP11-480I12.9 ZNF385C PAAF1 SCAND2P DNAAF4 PCBD2 NDUFV3 TIMM23B AMZ1 ZC3H6 MPLKIP LLNLF-187D8.1
CHMP1B2P SEPTIN14P19 ANKRD20A5P CTD-3105H18.18 GOLGA2P11 ZNF321P NOS2P3 RP11-381O7.3 C12orf76 YIPF4 FAM153CP ZNF540 XKR4 TPTE2P2 ZNF23 KCNE4 ATG10 ZNF583 UTS2B FAM47E RP11-167N24.3 MRPS31P5 DNAJB13 SLC25A51 CHFR
SHISAL2A HMGN2P46 LGALS17A EFHC1 ZNF611 SVOP DET1 ZNF529 ZNF568 GTF2IP7 RP3-454G6.2 ERICH3 MEIOC MAP3K15 ZNF765 ZNF675 ANKRD30BP2 FAM221A SYNPO2L CCDC90B PEX5L MTRFR MLIP ZNF571 P2RX7
CPHL1P BPHL RP11-286N22.8 LRCH3 HOMER2 ZNF525 SPEF2 MAGI2 INO80C STPG1 CECR7 DNAL1 PPP5D1P ZNF774 GFAP GOLGA8R UBOX5 ACSL6 GRM5 ADRA1A CRYBB2P1 USP8 AP4S1 TPTE2P5 RTL1
SSTR2 CCDC144BP ZBTB25 CCDC157 EFCAB5 ZSCAN5A LRRC7 TMEM116 ZNF626 SMYD4 GPR37L1 RP5-1063M23.3 TNR FAAP24 KCNB1 NKAP RP11-755J8.1 ZKSCAN7 ZC3H10 CDC20B IFT38 ZNF717 ZNF382 ZNF280D AC156455.2
LRRC74BNL BP-2189O9.2 ARMH4 PXMP4 TCEANC2 CH17-472G23.2 GTF2IP12 GRIN2A KIAA2012 NANOG EFCAB11 QTMAN ZNF850 NR2E3 ZNF969P POLR2J3 ZNF747 RBFOX1 DRC8 CATSPERG PGBD4 MR1 CFAP92 BEAN1 SCLY
PRR3 BET1 CNKSR3 APOL4 RP11-507M3.1 ZNF426 ZNF141 SLFN12L TSPAN10 ZNF555 KHDRBS2 ZNF470 IFT22 ZNF506 CTD-2554C21.2 MORN1 SLITRK5 ZNF726 C17orf75 ABCB5 ZNF814 FADS2B CCR4 SPAAR SUGT1
FAM186A RP11-515E23.1 RP11-1023L17.1 XKR5 ZNF549 FAM153B ACSM5P1 CYP4F8 UPP2 MTERF1 LRRC77P ZNF480 RP11-574E24.3 FTO ZBED5 AP1M1 FAM153A ZNF649 ZNF333 ATP5F1AP10 ZNF442 KIF6 PIGB ANKRD20A17P FAM228B
AC129778.2 ADCY2 PDE11A AC005281.1 SPN ZNF570 CCDC122 RP5-1000K24.2 SLC35E3 RD3 AC110926.4 CFLAR EPB41L4A CDH9 CCDC144NL ZNF665 ANKRD20A3P GALR1 WTIP EFHB YAF2 VSTM4 RP11-455G16.1 TPTE2P6 SAG

Transcription factor: ZNF345 (zinc finger protein 345)
